# Mitochondrial DNA depletion syndrome, encephalomyopathic form with methylmalonic aciduria ORPHA:1933

Organism: Homo sapiens
Source: Enrichr library Orphanet Augmented 2021
Set type: genes associated with a disease
Resource: http://www.orphadata.org/

Genes (101):
AASDHPPT, ACADM, ADH5, API5, ARL1, ARMC1, ASNSD1, ATAD1, ATP5F1B, ATP5F1C, BBS7, BRMS1L, CCDC43, CCDC47, CCT8, CDC23, CHCHD3, CISD1, COPS2, COPS4, COPS8, DDX1, DLAT, DLD, EIF2S1,
ENOPH1, EPRS1, ESD, FASTKD2, FH, FKBP3, GCSH, GFM1, GFM2, GHITM, GLO1, GOT1, HIBADH, HIGD1A, HSPA9, IARS2, IMMT, IPO5, KPNA3, LANCL1, LRPPRC, LRRC40, MDH1, MMADHC, MMUT,
MOCS2, MORF4L2, MRPL1, MRPL15, MRPL19, MRPL35, MRPL39, MRPL50, MRPS35, MRPS9, MTCH2, MTX2, NARS1, NDFIP2, NDUFAB1, NDUFS1, NDUFS4, NUDCD1, OLA1, ORC3, PAIP1, PDHA1, PDHX, PEX3, PLRG1,
PPIL1, PRDX3, PSMC2, PSMD1, PSMD14, RIDA, RPE, RPRD1A, SLC30A9, SNX4, SRP9, STRAP, SUCLA2, TIMM23, TOMM70, TRMT61B, TRUB1, TSLIG3A, UFSP2, UQCRC2, USO1, VBP1, VDAC1, VDAC2, VTA1,
YAE1
